Organism: Rattus norvegicus
Source: Gene Ontology annotations
Aspect: biological process
Evidence codes: IBA biological aspect of ancestor; IEA electronic annotation; ISO sequence orthology

Genes annotated directly (1):
- Snrnp200 (small nuclear ribonucleoprotein U5 subunit 200): involved in, IBA; IEA; ISO

GO term: spliceosome conformational change to release U4 (or U4atac) and U1 (or U11)
Rearrangement of the pre-catalytic spliceosome containing U4 (or U4atac) and U1 (or U11) snRNPs to unpair U4 (or U4atac) from U6 (or U6atac) and release it from the spliceosomal complex along with U1 (or U11).
Identifier: GO:0000388
Parent terms: is a protein-RNA complex assembly; part of spliceosomal conformational changes to generate catalytic conformation
